Gene list: hsa-miR-2110
Species: Homo sapiens
Database: Harmonizome dataset TargetScan Predicted Conserved microRNA Targets
Description: microRNA 2110. microRNAs (miRNAs) are short (20-24 nt) non-coding RNAs that are involved in post-transcriptional regulation of gene expression in multicellular organisms by affecting both the stability and translation of mRNAs. miRNAs are transcribed by RNA polymerase II as part of capped and polyadenylated primary transcripts (pri-miRNAs) that can be either protein-coding or non-coding. The primary transcript is cleaved by the Drosha ribonuclease III enzyme to produce an approximately 70-nt stem-loop precursor miRNA (pre-miRNA), which is further cleaved by the cytoplasmic Dicer ribonuclease to generate the mature miRNA and antisense miRNA star (miRNA*) products. The mature miRNA is incorporated into a RNA-induced silencing complex (RISC), which recognizes target mRNAs through imperfect base pairing with the miRNA and most commonly results in translational inhibition or destabilization of the target mRNA. The RefSeq represents the predicted microRNA stem-loop. [provided by RefSeq, Sep 2009] (NCBI Entrez Gene Database, 100302224)
Link: http://www.targetscan.org/cgi-bin/targetscan/vert_70/targetscan.cgi?mirg=hsa-miR-2110
Set type: microRNA
Association: target gene-microRNA associations predicted using conserved miRNA seed sequences
Measurement: association by computational motif search

Genes (231):
SLC4A10, MBD2, ELK1, ATP6V1G2, G3BP2, CNIH3, LUZP2, GPRIN1, PATL1, THEMIS, PSTPIP2, YES1, NUDCD1, PTOV1, ELOVL4, SH3BP4, RPRD2, RFLNB, PPP1R18, EDARADD, PLCH1, SLC7A14, SLC9A5, LUC7L3, AKAP11,
CAMTA1, SLC35E1, NID1, SMAGP, JOSD1, PIK3R3, RNF14, DARS2, AKIRIN1, ZFHX4, KCNK3, POU3F1, BCAS3, C6orf62, NKX2-2, HCCS, MAP1A, ARGLU1, SERPINE1, PJA1, SH3BP5L, NOD2, ARFIP1, USP12, ZYG11B,
IL10, TAOK3, SHC1, LSM11, PBX2, ZNF652, DNAJB12, RIMBP2, KCNJ5-AS1, GLDN, PTPRU, CSNK1A1, MAP7D3, PALD1, EDA, UBE2R2, FAM76B, TGFBR1, CASKIN1, ZNF609, TXNL4B, HTR3A, DNAJA2, ARHGAP29, GDF11,
SLC2A10, LZTFL1, ANKRD17, AGAP2, AMD1, CUL3, PHC2, TJP2, HNRNPD, KAT6A, DCAF16, FADS2, ZNF24, RBBP4, AK2, MOCS1, DDHD2, ZNF219, CLTC, EPB41L1, AP4E1, DNAJC30, YLPM1, FXYD6, PCNX1,
TEX261, MRPL52, MAML1, STX16, GABRP, CREBBP, BAHCC1, CIC, TSC22D3, GNGT2, NF2, GIGYF2, TRARG1, PPP1R10, STIMATE, KY, LHX6, ELAVL3, PRDM12, WASF2, SHOC2, ARHGEF6, CSNK1G1, CYLD, ASB13,
BCL6B, GATAD2B, CSF3, ZNF207, STK4, KLHDC10, GNL1, TMEM209, SLC35A2, NKX3-1, RIN3, EGLN2, DCHS1, SPRY3, MMP2, CCER1, GPR180, RBM14, GPAT4, ZNF618, BAZ2A, SCN4B, USP13, SRCIN1, SEMA5A,
ROBO2, STK40, SP1, CCDC178, SF3A3, KIF1C, SF1, SYT7, FMNL3, CELF3, TCF7, DIP2B, ADCY6, ADAMTS2, CHD3, UNC5B, LRP3, GABRE, SASH3, EFNA5, STX17, FBRS, ANKRD40, TFDP2, ZNF831,
CNTN2, DMWD, CA7, ZBTB7A, RFWD3, NKTR, TPRG1, CSRNP2, CCDC97, USB1, RASL10B, SRSF1, OTULINL, SEMA7A, GPR107, S1PR2, SRRM4, LPP, PCDH17, COL4A4, DDHD1, CHTF8, ETNK1, FLT1, KSR2,
APC2, BCLAF3, DLGAP2, SMARCD1, NTN1, CALN1, SNX1, PSKH1, PIP4K2B, ASIC1, FOXJ1, NFASC, BNC2, NXPH3, INO80D, PSD3, BTRC, SYNCRIP, DCX, ACVR2B, KCNK10, FBXL18, CBX5, CUX1, ADGRL1,
PDGFRB, PEG3, ZBTB8A, RRP15, SETD7, SCRT2
